Organism: Escherichia coli K-12
Source: Gene Ontology annotations
Aspect: molecular function
Evidence codes: IDA direct assay; IEA electronic annotation

Genes annotated directly (3):
- dps (DNA protection during starvation protein): enables, IEA
- fhuF (ferric-siderophore reductase FhuF): enables, IDA PMID:14756576
- cueO (multicopper oxidase CueO): enables, IDA PMID:11527384

Further genes annotated to more specific terms (6):
bfr, ftnA, ftnB, ndh, nfeF, rclA

GO term: oxidoreductase activity, acting on metal ions
Catalysis of an oxidation-reduction in which the oxidation state of metal ion is altered.
Identifier: GO:0016722
Parent terms: is a oxidoreductase activity
Child terms with annotated genes: oxidoreductase activity, acting on metal ions, NAD or NADP as acceptor (4); oxidoreductase activity, acting on metal ions, oxygen as acceptor (4)
